Organism: Homo sapiens
Source: Human Protein Atlas

Genes (349):
ABHD12B, ABHD5, ABTB1, ACOX1, ACP3, ACSL1, ADAM8, ADGRG3, AGFG1, AGO4, AGTPBP1, AGTRAP, ALOX5, ALOX5AP, ALPK1, ALPL, ANKRD34B, ANP32A, ANPEP, ANXA3, AP3B2, AP5B1, APBB1IP, APMAP, APOBEC3A,
APOBR, APOLTP, AQP9, ARG1, ARHGAP26, ARHGAP27, ARMH2, ARRB2, ASGR2, ATOSB, B3GNT8, BASP1, BCL2A1, BCL6, BEST1, BIN2, BMX, BST1, C10orf105, C19orf38, CA4, CACNA1E, CATIP, CATSPER1, CCNA1,
CCR3, CD177, CD55, CDA, CDKN2D, CEACAM4, CEBPB, CLDN9, CLEC12A, CLEC12B, CLEC1B, CLEC4D, CLEC4E, CLEC7A, CMTM2, CNN2, COX6B2, CREB5, CSF2RA, CSF2RB, CSF3R, CSGALNACT2, CSNK1A1L, CST7, CSTA,
CXCR1, CXCR2, CYTH4, DDX60L, DENND3, DGAT2, DHRS13, DHRS9, DNTTIP1, DOK3, DYSF, DYTN, E2F3, EFHD2, EMILIN2, F5, FAM53C, FBXL5, FCAR, FCGR2A, FCGR3B, FFAR2, FGD3, FGR, FLOT2,
FLT3, FOLR3, FPR1, FPR2, FRAT1, FRAT2, FUT7, G6PD, GCA, GK, GLIPR2, GLRX, GLT1D1, GMFG, GMIP, GNAQ, GNG10, GPAT3, GPR141, GPR27, GPR84, GPSM3, GYG1, HAL, HAUS4,
HK2, HK3, HRH2, HSPA6, ICAM3, IFITM2, IFNGR2, IL17RA, IL18R1, IL18RAP, IL1R2, IL1RN, IMPDH1, INKA2, IRAK3, ITGAM, ITGAX, ITGB2, JAML, KCNE1, KCNH7, KCNJ15, KIAA0319, KIAA0513, KLF14,
KLHL2, KRT23, LILRA5, LILRA6, LILRB3, LIMK2, LIPN, LPAR2, LRFN1, LRG1, LRP10, LRRK2, LTA4H, MAB21L3, MACIR, MAK, MANSC1, MAP2K3, MAPK13, MAPK14, MBD6, MBOAT2, MBOAT7, MCEMP1, MEFV,
MEGF9, MGAM, MGAM2, MINDY4B, MKNK1, MMP25, MMP9, MNDA, MSL3, MSRB1, MTARC1, MTX1, MXD1, MXD3, MYBPC3, MYO1F, NAIP, NAMPT, NBEAL2, NCF2, NCF4, NECAB2, NFAM1, NFE2, NHSL2,
NIBAN1, NINJ2, NLRC4, NLRP12, NLRP6, NME8, NQO2, NR2E1, NRBF2, NSUN7, NTNG2, NTSR1, OLAH, OPLAH, OSCAR, PADI2, PADI4, PANX2, PCSK9, PEAK3, PFKFB2, PFKFB4, PGD, PIK3R5, PLB1,
PLBD1, PLIN4, PLIN5, PLP2, PLXNC1, PNPLA1, PPM1M, PPP1R3B, PPP1R3D, PRAM1, PRKCD, PROK2, PRR13, PRSS36, PTPRE, PYGL, QPCT, R3HDM4, RAB27A, RAB3D, RAB5IF, RALGAPA2, RAP1GAP2, RARA, RASGRP4,
RASSF2, REM2, REPS2, RFLNB, RGL4, RGS18, RGS2, RIN3, RIPOR2, RNF149, RNF175, ROPN1L, RPS6KA1, RTN3, S100A11, S100A12, S100A4, S100A8, S100A9, S100P, S1PR4, SELL, SELPLG, SEMA4A, SERPINA1,
SERPINB1, SGMS2, SHKBP1, SIGLEC5, SIRPA, SIRPB1, SIRPB2, SLC11A1, SLC12A6, SLC12A9, SLC16A3, SLC16A5, SLC16A6, SLC19A1, SLC22A1, SLC22A4, SLC25A37, SLC25A44, SLC26A8, SLC51A, SLC9A8, SLCO4C1, SMAP2, SOFU1, SORL1,
SPI1, SRGN, SRPK1, SSH2, STAT5B, STEAP4, STX10, STX3, STXBP2, SULT1B1, TAS2R40, TDRD9, TECPR2, TENM1, TET2, TLR2, TLR5, TLR8, TMEM121B, TMEM132D, TMEM45B, TMEM71, TMEM91, TNFAIP6, TNFRSF10C,
TREM1, TRPM6, TSPAN16, TSPAN2, TSPO, TUBA4A, UBE2D1, UBXN2B, UPP1, USB1, VASP, VNN1, VNN2, VSIR, WAS, XPO6, ZBTB7B, ZDHHC12, ZDHHC18, ZDHHC19, ZNF438, ZNF467, ZNF746, ZYX

Gene class: Spleen - Neutrophils_2 (cell type enriched in tissue)
